GO term: nitric-oxide synthase inhibitor activity
Species: Homo sapiens
Database: Gene Ontology annotations
Description: Binds to and stops, prevents or reduces the activity of nitric oxide synthase.
Identifier: GO:0036487
Synonyms: nitric oxide synthase inhibitor activity; NOS inhibitor activity
Parent terms: is a enzyme inhibitor activity; is a nitric-oxide synthase regulator activity
Aspect: molecular function
Evidence codes: EXP inferred from experiment; IDA direct assay; IEA electronic annotation

Genes annotated directly (4):
- ATP2B4 (ATPase plasma membrane Ca2+ transporting 4): enables, IDA (has input NOS1) PMID:11591728; IDA (part of negative regulation of the force of heart contraction; part of negative regulation of adenylate cyclase-activating adrenergic receptor signaling pathway) PMID:17242280; IDA (occurs in heart) PMID:19278978
- CAV1 (caveolin 1): enables, EXP PMID:9325253; EXP PMID:9712842; IEA
- DDAH1 (dimethylarginine dimethylaminohydrolase 1): enables, IDA PMID:19663506
- DYNLL1 (dynein light chain LC8-type 1): enables, IEA
